Transcription factor: SOX7 (SRY-box transcription factor 7)
Species: Homo sapiens
Database: ChEA3, ARCHS4 co-expression library
Content: the 300 genes whose expression follows the factor's most closely across public RNA-seq samples

Co-expressed genes (300):
BCL6B, KDR, CDH5, MMRN2, ECSCR, TIE1, ADGRL4, TEK, FGD5, CLEC14A, ROBO4, CALCRL, FAM124B, ACVRL1, F2RL2, CD93, SOX18, PECAM1, SHE, PTPRB, TM4SF18, LDB2, FLT1, HSPG2, DOCK6,
PROCR, MCAM, PCDH12, TFPI, VWF, ESAM, CD34, NOTCH4, DLL4, THSD1, RASIP1, HHIP, ADCY4, RHOJ, RAMP2, FLT4, APLN, AFAP1L1, SELE, PLXND1, FBLIM1, PLVAP, MYCT1, PRND, PRCP,
HTR1B, EFEMP1, RASGRP3, EMCN, GPR4, EGFL7, ERG, KANK3, GJA4, PALMD, RBMS2, APLNR, SHANK3, MMRN1, FZD4, ARHGAP29, PEAR1, ARHGEF15, VWFP1, TINAGL1, TSPAN18, TCF23, JCAD, HYAL2, ADGRF5,
CDH13, USP31, PHACTR2, EDN1, HCAR1, HES2, ITGA5, MAST4, TLCD2, OR7D2, ENPP1, DOCK9, RAP2B, GSDMA, HSPA12B, NPFFR1, OPN5, USHBP1, ICAM2, ZBTB8A, SCARF1, PKD1L2, MORN3, CCM2L, ADAMTS4,
ZNF556, EOGT, F2RL3, TSLIG3C, FUT1, FAM43A, TRIM5, LAMA4, ZBTB8B, MTND4P30, NCCRP1, MANSC1, PPFIBP1, ANGPT2, PLA2G4E, LYPD5, DAAM1, CGNL1, ADGRD2, CA5A, ENG, ECE1, TMEM255B, ELK3, PRXL2C,
CLEC1A, ZNF713, SEMA3F, LRRC57, PPP1R13L, PDGFB, GJA5, RSPH3, RILPL1, SEMA3G, CD300LG, SASH1, SOX17, TP63, ZNF665, TRIM73, KCNA7, KCNC4, BTNL9, MOGAT3, FAM221A, IZUMO2, EPAS1, EFNB2, LRRC32,
ZNF891, EXOC3L2, CSNK1A1, PLA2G4C, PRXL2A, FRMD4B, LRRC36, ASPA, CHP1, ZNF793, TMEM105, ZNF554, KIR3DX1, P2RX5-TAX1BP3, DCBLD1, AP4S1, SLC36A2, KLK10, ZNF716, TMEM266, SEC14L6, KLC3, TOR1AIP2, DYRK4, ZNF774,
NRP2, PMP22, SULT1C2P2, YES1, FOXL2NB, ESM1, DENND2C, ARPIN, PARVB, ZNF70, JAG2, COLEC12, TRIM29, PLA2G4D, KCNG4, CEACAM22P, DAPK2, PCDHGA6, NOS1, TERB1, CNKSR3, MRPS17P1, PTCHD4, PIK3C2B, SH2D3A,
ZBTB3, KRTAP5-3, SERPINE1, PEDS1, EPHB4, LRRD1, TIPE1, MPV17L, FLI1, NMNAT1, KIF6, SACK1F, PDCD6IPP2, GSDMC, CD300LD, GARRE1, NPR1, ZNF785, MTFMT, LRRC8A, DUSP7, APOLD1, BNIP3P28, GJB3, RDH13,
DAND5, OLA1P2, PSPN, ARHGAP28, NUGGC, SHROOM4, GEMIN6, F2R, ANXA8, RHBG, OLA1P3, CCDC122, ATP1A4, BCL2L15, U2AF2, NUP210, SLC26A8, NOS2P3, HAP1, JAM3, ANKRD40, RALB, RNF222, PPP5D1P, PRR19,
SENP5, SLC35E3, SLC9A4, CAV1, HECW2, SLC52A1, IAH1, LDHBP1, ACBD7, MKRN9P, ZNF382, GTF2IRD2, CRIM1, TMEM213, RP1L1, SAR1A, TMC7, ART4, CYP27C1, PLXNA2, ITGA9, PTK6, GJB5, ITPRIPL2, ZNF490,
GLTP, AAMDC, TGFBR2, PDE4C, ELOCP33, MAPK1IP1L, CABP4, MCF2L2, ZNF99, MAS1, STPG1, KCTD19, PLEKHD1, RPS6P20, STMND1, PCDHB1, CRPPA, BMX, OPA3, CAV2, KLF8, PLSCR4, VENTXP4, CYP4F8, PCDHGA8
